Organism: Rattus norvegicus
Source: Gene Ontology annotations
Aspect: biological process
Evidence codes: IEA electronic annotation; ISO sequence orthology; ISS sequence or structural similarity

Genes annotated directly (5):
- Amh (anti-Mullerian hormone): involved in, ISS; IEA; ISO
- Amhr2: acts upstream of or within, ISO | involved in, ISS; IEA; ISO
- Bmpr1a (bone morphogenetic protein receptor type 1A): involved in, IEA; ISO
- Smad1 (SMAD family member 1): involved in, ISO
- Smad5 (SMAD family member 5): involved in, IEA; ISO

GO term: anti-Mullerian hormone receptor signaling pathway
The series of molecular signals initiated by the binding of anti-Mullerian hormone to its receptor on the surface of a target cell, and ending with the regulation of a downstream cellular process, e.g. transcription. Upon ligand binding, the receptor  forms a complex consisting of two type II and two type I transmembrane serine/threonine kinases. Type II receptors phosphorylate and activate type I receptors which autophosphorylate, then bind and activate SMAD transcriptional regulators.
Identifier: GO:1990262
Synonyms: anti-Mullerian hormone signaling pathway
Parent terms: is a cell surface receptor protein serine/threonine kinase signaling pathway
